Disease: myopathy, distal, 5
Species: Homo sapiens
Database: GenCC gene-disease validity submissions
Identifier: MONDO:0014877

Genes (1):
- ADSS1 (adenylosuccinate synthase 1): strong (autosomal recessive, Labcorp Genetics (formerly Invitae)) PMID:26506222 PMID:28268051; strong (autosomal recessive, PanelApp Australia) PMID:26506222; supportive (autosomal recessive, Orphanet) PMID:26506222 PMID:27868399
